Set: Gingival Hemorrhage
Species: Homo sapiens
Database: Harmonizome dataset HuGE Navigator Gene-Phenotype Associations
Set type: phenotype
Association: gene-phenotype associations by automated GWAS curation
Measurement: genetic association by text-mining

Genes (25):
CTLA4, HLA-A, HLA-B, HLA-C, HLA-DQB1, HLA-DRB1, HLA-DRB3, HLA-DRB4, HLA-DRB5, IFNG, IL10, IL12A, IL13, IL1A, IL1B, IL1RN, IL4, IL6, MBL2, MMP13, SELE, SLC6A4, TLR2, TLR4, TNF
